Relations of Homo sapiens HIP1R in MSigDB transcription factor motif sets, through Pathway Commons

HIP1R has its expression controlled by FOXA1; FOXO4; HSF1; POU6F1; REPIN1; TP53; ZEB1.